NONMMUG027943
Mus musculus, miEAA, NPInter mature

microRNAs (45):
mmu-miR-103-3p mmu-miR-107-3p mmu-miR-1192 mmu-miR-129-2-3p mmu-miR-143-3p mmu-miR-146a-5p mmu-miR-146b-5p mmu-miR-149-5p mmu-miR-188-5p mmu-miR-195a-5p mmu-miR-217-5p mmu-miR-24-3p mmu-miR-3064-5p mmu-miR-3085-3p mmu-miR-33-5p mmu-miR-330-5p mmu-miR-331-3p mmu-miR-335-5p mmu-miR-338-3p mmu-miR-339-5p mmu-miR-340-5p mmu-miR-351-5p mmu-miR-362-5p mmu-miR-370-3p mmu-miR-378a-3p
mmu-miR-493-3p mmu-miR-495-3p mmu-miR-500-3p mmu-miR-5124b mmu-miR-5127 mmu-miR-532-5p mmu-miR-542-3p mmu-miR-6240 mmu-miR-6361 mmu-miR-6367 mmu-miR-6369 mmu-miR-6394 mmu-miR-6410 mmu-miR-6413 mmu-miR-6540-5p mmu-miR-668-3p mmu-miR-6901-5p mmu-miR-876-5p mmu-miR-93-5p mmu-miR-96-5p
